Set: Midline field defects
Species: Homo sapiens
Database: Enrichr library Rare Diseases AutoRIF Gene Lists
Set type: genes associated with a disease
Resource: https://amp.pharm.mssm.edu/geneshot/

Genes (44):
- ERG (ETS transcription factor ERG)
- SMAD2 (SMAD family member 2)
- C2 (complement C2)
- SCD (stearoyl-CoA desaturase)
- PTCH1 (patched 1)
- MID1 (midline 1)
- COIL (coilin)
- RAD51 (RAD51 recombinase)
- SOX17 (SRY-box transcription factor 17)
- SMAD3 (SMAD family member 3)
- DISP1 (dispatched RND transporter family member 1)
- NF1 (neurofibromin 1)
- ZIC3 (Zic family zinc finger 3)
- NRK (Nik related kinase)
- NODAL (nodal growth differentiation factor)
- SHF (Src homology 2 domain containing F)
- DLX5 (distal-less homeobox 5)
- RUNX2 (RUNX family transcription factor 2)
- BMP4 (bone morphogenetic protein 4)
- DCC (DCC netrin 1 receptor)
- LEFTY2 (left-right determination factor 2)
- FAS (Fas cell surface death receptor)
- FLI1 (Fli-1 proto-oncogene, ETS transcription factor)
- LEFTY1 (left-right determination factor 1)
- BAD (BCL2 associated agonist of cell death)
- ARC (activity regulated cytoskeleton associated protein)
- SHH (sonic hedgehog signaling molecule)
- PIP (prolactin induced protein)
- C3 (complement C3)
- AIP (AHR interacting HSP90 co-chaperone)
- INHA (inhibin subunit alpha)
- ACE (angiotensin I converting enzyme)
- SMAD4 (SMAD family member 4)
- GLA (galactosidase alpha)
- MGP (matrix Gla protein)
- GCA (grancalcin)
- SMO (smoothened, frizzled class receptor)
- NKX2-5 (NK2 homeobox 5)
- FRZB (frizzled related protein)
- LRP2 (LDL receptor related protein 2)
- PITX2 (paired like homeodomain 2)
- GDF5 (growth differentiation factor 5)
- NTN1 (netrin 1)
- POLE (DNA polymerase epsilon, catalytic subunit)
